microRNA set: NONHSAG004455
Species: Homo sapiens
Database: miEAA, NPInter precursor

microRNAs (1):
- hsa-mir-196a-2
